# positive regulation of establishment of protein localization

Organism: Sus scrofa
Source: Gene Ontology annotations
Aspect: biological process
Evidence codes: IEA electronic annotation

Any process that activates or increases the frequency, rate or extent of establishment of protein localization.

Genes annotated directly: involved in, IEA (5):
- CPAP (centrosome assembly and centriole elongation protein)
- CEP135 (centrosomal protein 135)
- TREM2 (triggering receptor expressed on myeloid cells 2)
- CEP295 (centrosomal protein 295)
- CEP120 (centrosomal protein 120)

Further genes annotated to more specific terms (136):
AACS, ABCC8, ABCG1, ACSL3, ADAM9, ADCY8, AKAP5, ALDOA, ANG, APBB3, APOE, ARF6, ARRB1, ATP13A2, B3GAT3, BAG3, BAIAP3, BCAP31, BLK, C1QTNF3, C2CD2L, CACNA2D1, CACNG4, CAPN10, CD2AP,
CDH1, CEMIP, CEP131, CEP290, CHP2, CIB1, CLN3, CNST, DMAP1, DOC2B, EDEM1, EDEM2, EFNA5, EMD, EP300, ERBB2, EXPH5, F2RL1, FAM170A, FGD4, FGG, FRMD4A, FYN, GAS6, GCG,
GHRL, GOLPH3L, GPER1, HCLS1, HDAC3, HYAL2, ICE1, IER3IP1, IL1A, INS, IPO5, IRS2, ISL1, JUP, KCNB1, KIF20B, LEP, LRRC8A, MAVS, MCU, MFF, MIEF2, MLLT6, MLXIPL, MYO18A,
NEUROD1, NNAT, NR1H4, OAZ2, OAZ3, OR51E2, PCM1, PDCD10, PDX1, PGRMC1, PIK3R1, PIK3R2, PLA2G6, PLK3, POFUT3, POFUT4, PPARG, PPIA, PPID, PPP3CB, PRP4K, PTPN22, PTPN23, RACK1, RAN,
RAPGEF3, RBP4, RFX6, RIPOR1, RPH3AL, RXRA, SIRT6, SLC2A2, SOX4, STOM, STX4, SYTL4, TARDBP, TCAF1, TCF7L2, TGFB1, TGFB2, TGFB3, TLR2, TLR4, TM7SF3, TMED10, TMEM181, TMEM97, TNF,
TPR, TRIM28, TRPM5, TRPV4, UBR5, VPS28, WRAP53, XPO4, ZDHHC18, ZFAND1, ZPR1

Identifier: GO:1904951
Synonyms: positive regulation of establishment of protein localisation; positive regulation of protein positioning; positive regulation of protein recruitment; up regulation of establishment of protein localisation; up regulation of establishment of protein localization; up regulation of protein positioning
Parent terms: is a positive regulation of biological process; is a regulation of establishment of protein localization
Regulates: positively regulates establishment of protein localization
Child terms with annotated genes: positive regulation of protein transport (127); positive regulation of protein targeting to membrane (9); positive regulation of establishment of protein localization to telomere (1)
